Organism: Mus musculus
Source: Gene Ontology annotations
Aspect: biological process
Evidence codes: IBA biological aspect of ancestor; IDA direct assay; IEA electronic annotation; IMP mutant phenotype; ISO sequence orthology; ISS sequence or structural similarity

Genes annotated directly (23):
- Ada (adenosine deaminase): acts upstream of or within, IMP (positively regulates T cell activation) PMID:10845921; IMP (positively regulates T cell activation) PMID:11435465
- Bcl10 (B cell leukemia/lymphoma 10): acts upstream of or within, IMP PMID:14614861
- Card11 (caspase recruitment domain family, member 11): acts upstream of or within, IMP (positively regulates T cell activation) PMID:12867038 | involved in, IEA
- Ccdc88b (coiled-coil domain containing 88B): involved in, IMP PMID:25403443
- Ccl2 (C-C motif chemokine ligand 2): involved in, IMP PMID:14662900
- Ccr2 (C-C motif chemokine receptor 2): involved in, IMP PMID:14662900
- Cd3e (CD3 antigen, epsilon polypeptide): acts upstream of or within, IDA (positively regulates T cell activation) PMID:12874832
- Cd4 (CD4 antigen): acts upstream of or within, IDA (positively regulates T cell activation) PMID:12421911 | involved in, IEA
- Cd47 (CD47 antigen (Rh-related antigen, integrin-associated signal transducer)): involved in, ISO
- Coro1a (coronin, actin binding protein 1A): acts upstream of or within, IMP (positively regulates T cell activation) PMID:18199416
- Cyrib (CYFIP related Rac1 interactor B): involved in, IDA PMID:22522492; IBA
- Fcho1 (FCH domain only 1): involved in, ISS; IEA; ISO
- Hspd1 (heat shock protein 1 (chaperonin)): involved in, IDA PMID:17164250; IBA; IEA; ISO
- Lck (lck proto-oncogene, Src family tyrosine kinase): involved in, ISS; IEA; ISO
- Malt1 (MALT1 paracaspase): acts upstream of or within, IMP PMID:14614861
- Nr5a2 (nuclear receptor subfamily 5, group A, member 2): involved in, IMP PMID:31328159
- Prkaa1 (protein kinase, AMP-activated, alpha 1 catalytic subunit): acts upstream of or within, ISO | involved in, IEA; ISO
- Prkcq (protein kinase C, theta): acts upstream of or within, IMP (positively regulates T cell activation) PMID:12867038 | involved in, IMP PMID:12782715
- Sirpb1a (signal-regulatory protein beta 1A): involved in, ISO
- Sirpb1b (signal-regulatory protein beta 1B): involved in, ISO
- Thy1 (thymus cell antigen 1, theta): involved in, ISS; ISO
- Ufl1 (UFM1 specific ligase 1): acts upstream of or within, ISO
- Ywhag (tyrosine 3-monooxygenase/tryptophan 5-monooxygenase activation protein, gamma polypeptide): acts upstream of or within, ISO | involved in, IEA; ISO

Genes annotated directly: involved in, IBA (10):
Sirpa H2-Ab1 H2-Ea B2m H2-DMa H2-Eb1 H2-Oa H2-Aa H2-DMb1 H2-Ob

Genes annotated directly: involved in, IEA; ISO (4):
Fbxo38, Tnfsf11, Pycard, Klhl22

Further genes annotated to more specific terms (216):
4930438A08Rik, Abl1, Abl2, Actb, Actl6a, Actl6b, Adam8, Adk, Ager, Aif1, Ambra1, Anxa1, Ap3b1, Ap3d1, Arid1a, Arid2, Bad, Bcl6, Blm, Bmi1, Brd2, Brd4, Brd7, Btn2a2, Btnl2,
Carmil2, Cav1, Cbfb, Ccl19, Ccl21a, Ccl5, Ccr7, Cd160, Cd1d1, Cd209a, Cd209c, Cd209e, Cd244a, Cd24a, Cd27, Cd274, Cd276, Cd28, Cd40lg, Cd46, Cd5, Cd55, Cd55b, Cd59a, Cd59b,
Cd6, Cd74, Cd80, Cd81, Cd83, Cd86, Cyld, Dhps, Dnaja3, Dock8, Dpp4, Dusp10, Efnb1, Efnb2, Efnb3, Egr3, Ep300, Ephb4, Ephb6, Epo, Fadd, Flot2, Foxo3, Foxp3, Gata3,
Gimap3, Gimap5, Gli3, Gpam, Gpr65, Grb2, H2-DMb2, Havcr2, Hes1, Hlx, Hmgb1, Hsp90aa1, Hsph1, Icos, Icosl, Ifng, Igf1, Igf2, Igfbp2, Ihh, Ikzf1, Il12a, Il12b, Il12rb1, Il12rb2,
Il15, Il18, Il1a, Il1b, Il1rl2, Il2, Il21, Il23a, Il23r, Il2ra, Il2rg, Il36b, Il4, Il4i1, Il4ra, Il6, Il6st, Il7, Il7r, Irf1, Irgm1, Itgal, Itpkb, Jak2, Jak3,
Kat5, Klhl25, Lao1, Lef1, Lep, Lgals1, Lgals8, Lgals9, Mdk, Mir326, Nck1, Nck2, Nckap1l, Nfkbid, Nfkbiz, Nkap, Nlrp3, Opa1, Pbrm1, Pck1, Pdcd1lg2, Phf10, Pik3r6, Pnp, Ppp3ca,
Prkcz, Ptpn22, Ptprc, Rag1, Rara, Rasal3, Rasgrp1, Rhoa, Rhoh, Ripk2, Rps3, Runx1, Runx3, Sart1, Sash3, Selenok, Shb, Shh, Skint1, Slamf1, Slc4a1, Slc7a1, Smarca2, Smarca4, Smarcb1,
Smarcc1, Smarcc2, Smarcd1, Smarcd2, Smarcd3, Smarce1, Socs1, Socs5, Sox12, Sox13, Sox4, Spn, Spta1, Stat5a, Stat5b, Syk, Tespa1, Tfrc, Tgfb1, Tgfbr2, Tnfrsf13c, Tnfrsf14, Tnfsf13b, Tnfsf14, Tnfsf4,
Tnfsf9, Traf6, Tyk2, Vav1, Vcam1, Vnn1, Vsir, Vtcn1, Xbp1, Xcl1, Zap70, Zbtb1, Zbtb7b, Zfp609, Zmiz1, Zp3

GO term: positive regulation of T cell activation
Any process that activates or increases the frequency, rate or extent of T cell activation.
Identifier: GO:0050870
Synonyms: positive regulation of T lymphocyte activation; positive regulation of T-cell activation; positive regulation of T-lymphocyte activation; up regulation of T cell activation; up-regulation of T cell activation; upregulation of T cell activation
Parent terms: is a regulation of T cell activation; is a positive regulation of lymphocyte activation; is a positive regulation of leukocyte cell-cell adhesion
Regulates: positively regulates T cell activation
Child terms with annotated genes: T cell costimulation (28); positive regulation of T cell proliferation (112); positive regulation of T cell differentiation (126); positive regulation of alpha-beta T cell activation (76); positive regulation of gamma-delta T cell activation (11); positive regulation of establishment of T cell polarity (4); positive regulation of T cell costimulation (4); positive regulation of memory T cell activation (2); positive regulation of T cell activation via T cell receptor contact with antigen bound to MHC molecule on antigen presenting cell (3)
